# UMP kinase activity

Organism: Aspergillus nidulans FGSC A4
Source: Gene Ontology annotations
Aspect: molecular function
Evidence codes: IBA biological aspect of ancestor; IEA electronic annotation

Catalysis of the reaction: ATP + UMP = ADP + UDP.

Genes annotated directly (1):
- ura6 (uridylate kinase ura6): enables, IBA; IEA

Identifier: GO:0033862
Parent terms: is a nucleoside monophosphate kinase activity
